# regulation of synapse structural plasticity

Organism: Xenopus laevis
Source: Gene Ontology annotations
Aspect: biological process
Evidence codes: ISS sequence or structural similarity

Any process that modulates the frequency, rate or extent of synapse structural plasticity. Synapse structural plasticity is a type of cytoskeletal remodeling; this remodeling is induced by stimuli that can lead to long term potentiation and it can be activity-dependent or -independent. Examples of cytoskeletal changes include the formation of new spines and increase in spine size; this can be accompanied by the insertion of greater numbers of glutamate (or other neurotransmitter) receptors into the post-synaptic membrane.

Genes annotated directly (1):
- ctnna2.L (catenin alpha 2 L homeolog): acts upstream of or within, ISS

Identifier: GO:0051823
Synonyms: regulation of synaptic structural plasticity
Parent terms: is a regulation of synapse organization
